bradykinin receptor activity
Homo sapiens, Gene Ontology annotations

Combining with bradykinin to initiate a change in cell activity.

Identifier: GO:0004947
Parent terms: is a G protein-coupled peptide receptor activity
Aspect: molecular function
Evidence codes: IBA biological aspect of ancestor; IDA direct assay; IEA electronic annotation; TAS traceable author statement

Genes annotated directly (2):
- BDKRB1 (bradykinin receptor B1): enables, IDA (has input KNG1) PMID:10422787; IDA (has input KNG1) PMID:1314587; IEA; IBA
- BDKRB2 (bradykinin receptor B2): enables, IDA (has input KNG1) PMID:1314587; IDA (has input KNG1) PMID:1329734; IDA PMID:17077303; TAS PMID:8302267; 2 more
